complete duplication of phalanx of hand
Homo sapiens, Harmonizome dataset HPO Gene-Disease Associations

A complete duplication affecting one or more of the phalanges of the hand. As opposed to a partial duplication were there is still a variable degree of fusion between the duplicated bones, a complete duplication leads to two separate bones appearing side to side (radio-ulnar axis) as seen on x-rays. A duplication leading to an accesory bone appearing in the proximo-distal axis on x-rays, is a different entity called a Pseudoepiphyses (see according terms) sometimes also refered to as Hyperphalangism. (Human Phenotype Ontology, HP_0009998)

Link: http://compbio.charite.de/hpoweb/showterm?id=HP:0009998
Set type: phenotype
Association: gene-phenotype associations by mapping disease genes to disease phenotypes
Measurement: association by data aggregation

Genes (6):
FANCA FANCC FANCD2 FANCE LMBR1 RAB23
